GO term: positive regulation of lipid metabolic process
Species: Rattus norvegicus
Database: Gene Ontology annotations
Description: Any process that activates or increases the frequency, rate or extent of the chemical reactions and pathways involving lipids.
Identifier: GO:0045834
Synonyms: positive regulation of lipid metabolism; up regulation of lipid metabolic process; up-regulation of lipid metabolic process; upregulation of lipid metabolic process
Parent terms: is a positive regulation of metabolic process; is a regulation of lipid metabolic process
Regulates: positively regulates lipid metabolic process
Child terms with annotated genes: positive regulation of fatty acid metabolic process (56); positive regulation of steroid metabolic process (46); positive regulation of lipid biosynthetic process (130); positive regulation of lipid catabolic process (38); positive regulation of triglyceride metabolic process (32); positive regulation of phospholipid metabolic process (22)
Aspect: biological process
Evidence codes: IEA electronic annotation; ISO sequence orthology; ISS sequence or structural similarity

Genes annotated directly (2):
- Disp3 (dispatched RND transporter family member 3): involved in, IEA; ISO
- Mup4l1 (major urinary protein 4 like 1): involved in, ISS

Further genes annotated to more specific terms (172):
Igf2 Mir182 Igf1 Akt1 Por Mid1ip1 Sirt3 Scarb1 Nr1d1 Ctdnep1 Cga Apoa4 Paqr3 Qki Mlycd Cpt1a Dgat2 Obp2a Srebf1 Gpam Rdh16 Abhd5 Fam120a Spata18 Abcg1
Mfsd2a Edn1 Capn2 Zbtb20 Adgrf5 Abcd2 Kat5 Chp1 Fabp1 Apoc3 Htr2c Klhl25 Sorbs1 Irs2 Elovl5 Ins2 Prkce Erbb4 Cyp17a1 Daglb Scp2 Wnt4 Sirt4 Scap Prkaca
Crebl2 Mir96 Ifng Srebf2 Apoa5 Pnpla2 Cnep1r1 Pla2g6 Irs1 Htr2b Apoc2 Plch2 Avpr1a Smpd3 Kat2b Pla2g5 Ppard Cd74 Nucb2 Fshb Acsl5 Mapk9 Sctr Dab2 Gnai1
Znf750 Stard4 Adipoq Slc27a1 Nr1h2 Mlxipl Abcg4 Cd36 Pitpnm1 Dgkh Il1b Gpihbp1 Creb1 Star Fdps Fgf1 Dbi Angptl3 Mbtps2 Pla2g3 Abhd6 Avp Ces1d Pparg Rgn
Bmp6 Sphk2 Ghsr Prkaa1 Pc Abcd1 Apoe Hsd17b13 Mtor Adrb3 Ptgs2 Gpld1 Anxa1 Il1a Apoa2 Sec14l2 Nt5e Slc45a3 Mtln Sct Plin5 Akt2 Twist1 Sirt2 Nr1h3
Fgf21 Gh1 Srsf1 Mapk1 Adora1 Igf1r ENSRNOG00000070329 Cd36l1 Edn2 Pitpnm2 Pomc Rab38 Cyp7a1 Agtr1a Adora2b Ppargc1a Agt Nr1h4 Lpgat1 Htr2a Hnf4a Prkcd LOC134486712 Gdf15 Sirt1
Nr5a2 Enpp7 Ccn1 Ppara Pla2g4a Apoa1 Clstn3 Npy1r Pck1 Plaa Acsl3 Adipor1 Apoh Ccdc3 C1qtnf2 Tcf7l2 Tnf Tafazzin Dgat1 Mc2r Rdh10 Ldlr
